# Parkinson Disease

Organism: Homo sapiens
Source: Harmonizome dataset dbGAP Gene-Trait Associations
Set type: trait
Association: gene-trait associations curated from genetic association studies
Measurement: genetic association by data aggregation from genome-wide association and other genetic association studies

A progressive, degenerative neurologic disease characterized by a TREMOR that is maximal at rest, retropulsion (i.e. a tendency to fall backwards), rigidity, stooped posture, slowness of voluntary movements, and a masklike facial expression. Pathologic features include loss of melanin containing neurons in the substantia nigra and other pigmented nuclei of the brainstem. LEWY BODIES are present in the substantia nigra and locus coeruleus but may also be found in a related condition (LEWY BODY DISEASE, DIFFUSE) characterized by dementia in combination with varying degrees of parkinsonism. (Adams et al., Principles of Neurology, 6th ed, p1059, pp1067-75). A neurodegenerative disease that results_from degeneration of the central nervous system that often impairs the sufferer's motor skills, speech, and other functions. (Experimental Factor Ontology, EFO_0002508)

Genes (132):
- ARF2P (ARF GTPase 2, pseudogene)
- LRRK2 (leucine rich repeat kinase 2)
- WNT3 (Wnt family member 3)
- SNCA (synuclein alpha)
- LINC02210 (long independently transcribed non-coding RNA 2210)
- NSF (N-ethylmaleimide sensitive factor, vesicle fusing ATPase)
- SPPL2C (signal peptide peptidase like 2C)
- CCDC62 (coiled-coil domain containing 62)
- DGKQ (diacylglycerol kinase theta)
- RAB25 (RAB25, member RAS oncogene family)
- TMEM175 (transmembrane protein 175)
- MAPT (microtubule associated protein tau)
- RIT2 (Ras like without CAAX 2)
- HLA-DRA (major histocompatibility complex, class II, DR alpha)
- CTIF (cap binding complex dependent translation initiation factor)
- MCCC1 (methylcrotonyl-CoA carboxylase subunit 1)
- FAM47E (family with sequence similarity 47 member E)
- CDH8 (cadherin 8)
- GAK (cyclin G associated kinase)
- ADAMTSL1 (ADAMTS like 1)
- CTNNA3 (catenin alpha 3)
- SLC2A13 (solute carrier family 2 member 13)
- RREB1 (ras responsive element binding protein 1)
- SLC50A1 (solute carrier family 50 member 1)
- RAI1 (retinoic acid induced 1)
- SREBF1 (sterol regulatory element binding transcription factor 1)
- PLEKHM1 (pleckstrin homology and RUN domain containing M1)
- NUCKS1 (nuclear casein kinase and cyclin dependent kinase substrate 1)
- CYP17A1 (cytochrome P450 family 17 subfamily A member 1)
- DNAJC1 (DnaJ heat shock protein family (Hsp40) member C1)
- SLC41A1 (solute carrier family 41 member 1)
- PIP4P2 (phosphatidylinositol-4,5-bisphosphate 4-phosphatase 2)
- UNC13C (unc-13 homolog C)
- KANSL1 (KAT8 regulatory NSL complex subunit 1)
- TYW1B (tRNA-yW synthesizing protein 1 homolog B)
- ZNF646 (zinc finger protein 646)
- PRSS53 (serine protease 53)
- AXIN1 (axin 1)
- SH3GL2 (SH3 domain containing GRB2 like 2, endophilin A1)
- CNKSR3 (CNKSR family member 3)
- PAK1 (p21 (RAC1) activated kinase 1)
- BRINP1 (BMP/retinoic acid inducible neural specific 1)
- CSMD1 (CUB and Sushi multiple domains 1)
- STAP1 (signal transducing adaptor family member 1)
- OTOG (otogelin)
- UNC13B (unc-13 homolog B)
- DCDC2C (doublecortin domain containing 2C)
- ITGAL (integrin subunit alpha L)
- USP36 (ubiquitin specific peptidase 36)
- DSG3 (desmoglein 3)
- C9 (complement C9)
- SNX10 (sorting nexin 10)
- ITGA8 (integrin subunit alpha 8)
- PRDM15 (PR/SET domain 15)
- DLG2 (discs large MAGUK scaffold protein 2)
- CASC15 (cancer susceptibility 15)
- SEMA5A (semaphorin 5A)
- ETV6 (ETS variant transcription factor 6)
- SCN2A (sodium voltage-gated channel alpha subunit 2)
- ATF6 (activating transcription factor 6)
- CENPC (centromere protein C)
- TNPO2 (transportin 2)
- LCN1P2 (lipocalin 1 pseudogene 2)
- AAK1 (AP2 associated kinase 1)
- TCF12 (transcription factor 12)
- ZNF615 (zinc finger protein 615)
- TCEAL2 (transcription elongation factor A like 2)
- PKDCC (protein kinase domain containing, cytoplasmic)
- IGSF5 (immunoglobulin superfamily member 5)
- CUL2 (cullin 2)
- SEMA6D (semaphorin 6D)
- CREM (cAMP responsive element modulator)
- KIFBP (kinesin family binding protein)
- COLGALT2 (collagen beta(1-O)galactosyltransferase 2)
- COX6CP2 (cytochrome c oxidase subunit 6C pseudogene 2)
- ERMP1 (endoplasmic reticulum metallopeptidase 1)
- PHACTR2 (phosphatase and actin regulator 2)
- PRDM2 (PR/SET domain 2)
- NEGR1 (neuronal growth regulator 1)
- CAST (calpastatin)
- CRHBP (corticotropin releasing hormone binding protein)
- FAM194C (family with sequence similarity 194 member C)
- CSTL1 (cystatin like 1)
- ULK2 (unc-51 like autophagy activating kinase 2)
- MGAT5 (alpha-1,6-mannosylglycoprotein 6-beta-N-acetylglucosaminyltransferase)
- GPR156 (G protein-coupled receptor 156)
- COL2A1 (collagen type II alpha 1 chain)
- COL4A1 (collagen type IV alpha 1 chain)
- SLC17A6 (solute carrier family 17 member 6)
- SUN3 (Sad1 and UNC84 domain containing 3)
- SCNN1A (sodium channel epithelial 1 subunit alpha)
- CRACR2A (calcium release activated channel regulator 2A)
- BORCS7 (BLOC-1 related complex subunit 7)
- CCNY (cyclin Y)
- RNF114 (ring finger protein 114)
- BANK1 (B cell scaffold protein with ankyrin repeats 1)
- NASPP1 (nuclear autoantigenic sperm protein pseudogene 1)
- RBFOX3 (RNA binding fox-1 homolog 3)
- LAMP1 (lysosome associated membrane protein 1)
- KBTBD11 (kelch repeat and BTB domain containing 11)
- ITSN2 (intersectin 2)
- LTBP1 (latent transforming growth factor beta binding protein 1)
- TMPRSS6 (transmembrane serine protease 6)
- NELL1 (neural EGFL like 1)
- VPS8 (VPS8 subunit of CORVET complex)
- SGCZ (sarcoglycan zeta)
- MMRN1 (multimerin 1)
- PTPRR (protein tyrosine phosphatase receptor type R)
- CYB5R5 (cytochrome b5 reductase 5 (putative))
- IL36R (interleukin 36 receptor)
- GABRG3 (gamma-aminobutyric acid type A receptor subunit gamma3)
- RIC1 (RIC1 partner of RAB6A GEF complex)
- INS-IGF2 (INS-IGF2 readthrough)
- MAPRE2 (microtubule associated protein RP/EB family member 2)
- FRMPD4 (FERM and PDZ domain containing 4)
- GABBR2 (gamma-aminobutyric acid type B receptor subunit 2)
- VWA5A (von Willebrand factor A domain containing 5A)
- DIPK1A (divergent protein kinase domain 1A)
- FRMD4A (FERM domain containing 4A)
- LDLRAD4 (low density lipoprotein receptor class A domain containing 4)
- ZNF385B (zinc finger protein 385B)
- LEKR1 (leucine, glutamate and lysine rich 1)
- THRB (thyroid hormone receptor beta)
- POU6F2 (POU class 6 homeobox 2)
- AKAP13 (A-kinase anchoring protein 13)
- PLXNC1 (plexin C1)
- TMEM108 (transmembrane protein 108)
- MACROD2 (mono-ADP ribosylhydrolase 2)
- TRIQK (triple QxxK/R motif containing)
- PLCB4 (phospholipase C beta 4)
- RUFY3 (RUN and FYVE domain containing 3)
- FGF12 (fibroblast growth factor 12)
